Organism: Homo sapiens
Source: ChEA3 tissue library, prostate
Content: genes co-expressed with the factor in samples of this tissue

Co-expressed genes (300):
MCMBP, KIF18A, MASTL, KIF11, CEP55, WDR76, LRR1, MELK, PRMT3, PRIM1, RACGAP1, DDX50, TWNK, BORA, BLM, CHUK, GGH, ECT2, AURKA, ABRAXAS2, CKS1B, WDHD1, NUP37, RMI2, KIF23,
NOC3L, ERI1, EXO1, TAF5, ACTL6A, DNA2, CHEK1, NCAPG, MCM6, DTL, TIPIN, C9orf40, DDIAS, RFWD3, DIAPH3, CDCA7, FAM24B, SFR1, RFC4, SLBP, PSMG1, CLP1, CCT5, CDCA4, NEIL3,
FEN1, NUDT5, BUB3, PLK4, TPX2, CDCA5, COX15, URB2, RRM1, GAS2L3, LIN9, DCLRE1A, ZW10, ESPL1, MTHFD2, FBXO5, MIS18A, TOP2A, RAD51AP1, TTK, MAD2L1, PRC1, KIF14, POLE2, TRIM59,
CDC45, TYMS, DTYMK, NDC80, ZFP91, CENPA, CCNB2, RECQL, GPN3, GLRX3, PARP2, CPSF3, ARHGAP11A, GPR19, KPNA2, CKLF, FBXO45, MCM10, DEPDC1B, CISD1, C10orf88, NUP107, CBFB, MTFR2, BIRC5,
TFDP1, DNAAF2, MRPL11, CCNA2, AURKB, POLE3, TEX30, ZNF367, NETO2, RBL1, SUPT16H, ERLIN1, RHEBL1, ASF1B, MSH2, C18orf54, UBE2C, TRIP13, CDCA2, ALKBH8, ANLN, MCM4, NCAPG2, CIP2A, BUB1B,
HASPIN, SMC2, PPIL1, RPP30, CDK2, KNSTRN, SSRP1, GON7, SAC3D1, E2F8, PFDN2, SPDL1, SHCBP1, CENPO, TMPO, INTS7, DUSP12, NUF2, E2F7, UBR7, PTTG1, POLD3, MCU, KIF20A, CYB5B,
FANCG, FANCI, PARPBP, NIP7, MYBL2, BRIX1, KIF24, B3GLCT, CENPI, RRM2, ILF2, PRPSAP2, IKBIP, DUT, NEK2, ALYREF, USP1, METTL4, RUMY3, ADK, OIP5, MINPP1, RP11-564D11.3, FANCM, EMC8,
RFC5, KANSL2, BRIP1, HELLS, ALKBH1, NDC1, NEMP1, HAUS1, RBBP8, CCT6A, TEDC2, DSCC1, NIPA2, FANCB, ATF1, STOML2, AP4E1, SAAL1, HAUS2, DEK, HROB, LMNB2, SPRTN, PRTFDC1, SET,
UBA2, KIF4A, UHRF1, CDC123, KIFC1, CNIH4, SKP2, IARS1, AFG2B, PDSS1, HAUS6, BUB1, SPAG5, POGLUT2, WDR53, PLK1, NPM3, DESI2, TAF1A, CUZD1, SENP1, SLC35G1, TROAP, RAN, NOL11,
NUP160, PHF5A, KIF2C, ASPM, MRPL13, VDAC2, PKMYT1, MSANTD3, RRP1B, TK1, PCNA, TCF19, CDC6, NUSAP1, MGME1, EXOSC8, SIVA1, CENPH, RAE1, SLF1, SNRPB, MTHFD1, FANCA, PIP5K1A, CKLF-CMTM1,
KIF20B, EEF1AKMT2, NUDCD1, CDC20, RAD51, TOMM5, E2F1, CDC25C, TICRR, G2E3, HJURP, SEPHS1, ALG8, CCNB1, EIF2S1, MZT1, CEP20, DERA, CKAP2, SKA2, KIF18B, PWP1, CCDC77, IPO5, ABCF2,
LDHB, ZNF408, WDR5, DEPDC1, ANP32E, PSMG2, TAF5L, ASB13, STOX1, TMX1, PGAM1, QNG1, TFB2M, CSTF2, HYLS1, NPM1P9, NEDD1, TMEM203, MIMS1, GTF2H3, PSMA7, RANBP1, AC243687.1, INCENP, MRPL43

Transcription factor: PCGF6 (polycomb group ring finger 6)
